Organism: Mus musculus
Source: Gene Ontology annotations
Aspect: biological process
Evidence codes: IBA biological aspect of ancestor; IDA direct assay; IEA electronic annotation; IMP mutant phenotype; ISO sequence orthology

Genes annotated directly (11):
- Crh (corticotropin releasing hormone): involved in, ISO; IEA
- Npas2 (neuronal PAS domain protein 2): involved in, IMP PMID:29163035
- Cck (cholecystokinin): involved in, ISO
- Grp (gastrin releasing peptide): involved in, IMP PMID:34610277; IBA
- Mef2c (myocyte enhancer factor 2C): involved in, IMP PMID:18579729
- Drd2 (dopamine receptor D2): involved in, IDA PMID:40335693
- Grpr (gastrin releasing peptide receptor): involved in, IMP PMID:34610277
- Ucn (urocortin): involved in, ISO; IEA
- Penk (preproenkephalin): involved in, ISO; IEA
- Cckbr (cholecystokinin B receptor): involved in, ISO
- Gja1 (gap junction protein, alpha 1): involved in, ISO

GO term: positive regulation of behavioral fear response
Any process that activates or increases the frequency, rate or extent of behavioral fear response.
Identifier: GO:2000987
Synonyms: positive regulation of behavioural fear response
Parent terms: is a positive regulation of defense response; is a positive regulation of behavior; is a positive regulation of fear response; is a regulation of behavioral fear response
Regulates: positively regulates behavioral fear response
